Transcription factor: ZNF98 (zinc finger protein 98)
Species: Homo sapiens
Database: ChEA3, Enrichr query co-occurrence library
Content: the 300 genes that most often appear with the factor in gene lists submitted for enrichment analysis

Co-occurring genes (299):
ZNF492, ZNF208, ZNF257, ZNF676, ZNF99, FGFR1, ZNF578, NTRK2, ZNF727, DLEC1, CSMD1, ZNF728, ZNF729, ZNF93, ZNF626, ZNF560, ARHGAP42, FMN2, ZNF43, PEG3, CNTNAP2, AURKB, NRXN1, PCDHGA3, ZNF736,
ZNF681, ZNF85, CDH2, SERPINB8, ADGRV1, SNTB1, ZNF528, ZNF726, ZNF680, DPP6, CADPS2, MTUS1, ZNF737, ZNF717, PCLO, SOX6, TRIM58, GHR, LRP1B, PXDN, FAT1, ZNF714, ZNF667, PREX2, FZD9,
PCDHGA5, SHANK2, NRXN3, HYDIN, PCDHB16, ZNF90, MEIS2, PDE1C, CSMD3, RYR3, CNTN4, EGFR, ZNF253, ZNF880, PTPRD, CTNNA2, MYO16, PGR, DMD, TENM2, ZFHX4, CD38, HPSE2, ZNF716, PCDHGA11,
NAALADL2, ZNF229, BMP7, ITPR2, TRPS1, CNTN1, LTBP1, ASRGL1, WLS, ZNF486, LRIG1, RELN, ACSS3, GLIS3, ZNF385D, PCDH7, FRAS1, TMEM132D, CXCL12, RNF150, SORL1, LGALS12, NPAS3, ZNF429, FANCA,
EYA2, PDE3A, RORA, CHRDL1, ROBO2, LAMA1, MCC, ZNF91, ZNF493, DDR2, IGFBP5, PRDM16, TGFBR3, GALNTL6, PTPRZ1, NRCAM, EPHA6, CAT, PTP4A3, NLGN1, PRKCSH, KCNMB3, P2RY1, LPAR1, TTYH1,
TPTE, PDE4D, CHRM3, PARD3B, CDH19, BMPR1B, VAV3, EPHA7, PDE4B, ABCC9, SALL1, CNTN5, WDR72, ANK3, GPC5, PCDH9, DTNA, ZNF454, ZNF534, ZNF844, PBX1, PLXNA2, BDNF, DAB1, CXCL10,
TNS3, SALL3, ZNF431, FREM2, NPNT, SEMA3D, LUZP2, GRIK5, EDNRB, CCDC80, PRKG1, ZNF675, NBPF10, ZNF100, PTPRT, ADGRL3, LZTS1, MAML2, NHSL1, ANKRD36, DNAH11, EGFLAM, NPRL3, LSAMP, PCDHB5,
ZNF423, ZNF141, ZNF221, MME, SLC1A2, KMT2C, PDE10A, CYP1B1, DNAH7, ZNF273, DPP10, SERPINE2, NBEA, PDE4DIP, SLC4A4, SLC6A2, RGMA, UNC5D, MGAT4C, EFEMP1, PTCH1, SHISA9, EGR1, METAP2, IQGAP2,
NFIA, CACNA1A, PDGFRA, DDX11, NRG1, SLITRK2, FAM135B, CELSR1, DCC, PCDHA3, CHD6, NFIB, TMTC1, COL6A6, TRHDE, TIMP3, ANGPT1, PDPK1, CDH4, GPR158, VSIG2, ADAMTSL1, IL6, SLC6A11, SYNE1,
GJA1, EGLN3, PAEP, GFRA1, ZNF772, ZNF732, ZIM2, ZSCAN1, TDRD5, CELF2, CUBN, FUT9, ELAVL2, SLIT2, EPHA5, ALDH1L1, GABRB3, UNC13A, SLC16A9, SHISA6, CTNND2, COL14A1, TCF7L2, EYS, CNTNAP5,
CA8, KCNN3, SLC7A11, AUTS2, EVC, GRM7, RYR1, TEAD1, NLRP2, PKN1, DNAH9, NALCN, NECTIN3, EMX2, GDF15, EPHA4, PLCB1, LRRC4C, GASK1B, FGF13, LPAR3, CHEK2, RERG, PSD3, CDH13,
OPCML, COL12A1, SGK1, ALDH1L2, RYR2, VCAN, RBFOX1, GRAMD1C, RAB27B, PCSK5, ZNF506, ZNF300, ZNF835, CGAS, TNS1, SLCO4C1, PRKCQ, PLXDC2, FAT4, LRRC7, SDK1, MTUS2, MSI1, PTN
